RPL12P2 (Homo sapiens): relations recorded in curated interaction databases

RPL12P2 interacts with EWSR1 (BioGRID) [PMID 24999758]; URI1 (BioGRID) [PMID 27780869].